GO term: positive regulation of protein localization to early endosome
Species: Homo sapiens
Database: Gene Ontology annotations
Description: Any process that activates or increases the frequency, rate or extent of protein localization to early endosome.
Identifier: GO:1902966
Synonyms: positive regulation of protein localisation in early endosome; positive regulation of protein localisation to early endosome; positive regulation of protein localization in early endosome; up regulation of protein localisation in early endosome; up regulation of protein localisation to early endosome; up regulation of protein localization in early endosome
Parent terms: is a regulation of protein localization to early endosome; is a positive regulation of protein localization to endosome
Regulates: positively regulates protein localization to early endosome
Aspect: biological process
Evidence codes: IBA biological aspect of ancestor; IDA direct assay; IEA electronic annotation; IGI genetic interaction; IMP mutant phenotype; ISS sequence or structural similarity

Genes annotated directly (10):
- DTX3L (deltex E3 ubiquitin ligase 3L): involved in, IMP (happens during cellular response to chemokine; has input STAM; has input HGS) PMID:24790097
- NF2 (NF2, moesin-ezrin-radixin like (MERLIN) tumor suppressor): involved in, IBA
- SORL1 (sortilin related receptor 1): involved in, IMP (has input APP) PMID:22621900
- ROCK2 (Rho associated coiled-coil containing protein kinase 2): involved in, IMP (has input BACE1) PMID:24305806
- EGF (epidermal growth factor): involved in, IDA (has input EGFR) PMID:22298428
- EZR (ezrin): involved in, IGI with MSN, RDX (has input RAB7A) PMID:21148287; IBA; IEA
- MSN (moesin): involved in, IGI with EZR, RDX (has input RAB7A) PMID:21148287; IBA; IEA
- MGAT3 (beta-1,4-mannosyl-glycoprotein 4-beta-N-acetylglucosaminyltransferase): acts upstream of or within, ISS
- RDX (radixin): involved in, IGI with EZR, MSN (has input RAB7A) PMID:21148287; IBA; IEA
- VEGFA (vascular endothelial growth factor A): involved in, IDA PMID:23639442

Complexes and other annotated entities (1):
- Amyloid-beta protein 42 oligomeric complex: involved in, IDA (has input LRP1) PMID:23386614
